Gene set: PMC5358385-pnas.1701512114.sd07.xlsx-J-Core EMT Genes Down-Reg Taube Et At Al 2009
Species: Homo sapiens
Database: Enrichr library Rummagene signatures
Study: PMC5358385
Set type: gene sets mined from supplementary tables of open-access papers
Resource: https://rummagene.com/

Labelled down (149):
ABCA12, ABLIM1, ALDH1A3, ALOX15B, ANK3, ANXA3, ANXA8, ANXA8L1, AP1M2, ARHGAP25, ARHGAP8, ARTN, BDKRB2, BIK, CA2, CA9, CAMK2B, CCND2, CDC50B, CDH1, CDH3, CDS1, CELSR2, CKMT1A, CKMT1B,
CLDN1, COL17A1, CORO1A, CST6, CTSL, CTSV, CXADR, CYP27B1, CYP4F11, CYP4F12, CYP4F2, DSC2, DSG3, DST, E2F5, ELMO3, EPB41L4B, EPCAM, EPHA1, ERMP1, ESRP1, ESRP2, EXPH5, F11R, FAT2,
FGFBP1, FGFR2, FGFR3, FST, FZD3, GJB3, GLS2, GNAL, GRHL2, HBEGF, HOOK1, IFI30, IGFBP2, IL18, IL1B, IL1RN, IL4R, IRF6, IRX4, ITGB4, JAG2, JUP, KCNK1, KIAA0040, KLK10,
KLK5, KLK7, KLK8, KRT14, KRT15, KRT16, KRT17, KRT18, KRT5, KRT6A, KRT6B, KRT6C, LAD1, LGALS7, LGALS7B, LRRC1, LSR, MPZL2, MST1R, MYO1D, MYO5C, NDRG1, NEFM, NMU, NUP62CL,
P3H2, PERP, PLS1, POLR3G, PRKCH, PRRG4, PRSS8, PTPN3, RAB25, RHBDF2, RHOD, RLN1, RLN2, RNF128, RPS6KA1, RTEL1, S100A14, S100A7, S100A7A, S100A7P3, S100A8, SAA1, SAA2, SERPINB1, SERPINB2,
SLC2A9, SLC6A8, SLPI, SMPDL3B, SNCA, SNX10, SPINT2, SPRR1A, SPRR1B, ST14, STAC, STAP2, SYK, THBD, TMEM40, TMPRSS11E, TMPRSS4, TP63, TRIM29, TSPAN1, UCHL1, VSNL1, WWC1, XDH
